# transition between slow and fast fiber

Organism: Mus musculus
Source: Gene Ontology annotations
Aspect: biological process
Evidence codes: IDA direct assay

The process of conversion of slow-contracting muscle fibers to a faster character. This may involve increasing of contractile rate, fast myosin gene induction, increase in glycolytic metabolic properties, altered electrophysiology and altered innervation. This process also regulates skeletal muscle adapatation.

Genes annotated directly (2):
- Gtf2ird1 (general transcription factor II I repeat domain-containing 1): acts upstream of or within, IDA PMID:22899722
- Gtf2i (general transcription factor II I): acts upstream of or within, IDA PMID:22899722

Identifier: GO:0014886
Synonyms: transition between slow and fast fibre; transition slow-fast fiber; transition slow-fast fibre
Parent terms: is a regulation of skeletal muscle adaptation
